G protein-coupled receptor activity
Xenopus laevis, Gene Ontology annotations

Combining with an extracellular signal and transmitting the signal across the membrane by activating an associated G-protein; promotes the exchange of GDP for GTP on the alpha subunit of a heterotrimeric G-protein complex.

Identifier: GO:0004930
Synonyms: G protein coupled receptor activity; G protein linked receptor activity; G-protein coupled receptor activity; G-protein linked receptor activity; GPCR activity; ligand-dependent GPCR activity
Parent terms: is a transmembrane signaling receptor activity
Child terms with annotated genes: G protein-coupled adenosine receptor activity (7); G protein-coupled chemoattractant receptor activity (13); cannabinoid receptor activity (4); icosanoid receptor activity (12); luteinizing hormone receptor activity (2); G protein-coupled GABA receptor activity (3); G protein-coupled opioid receptor activity (7); parathyroid hormone receptor activity (3); platelet activating factor receptor activity (2); thyrotropin-releasing hormone receptor activity (4); vasoactive intestinal polypeptide receptor activity (4); G protein-coupled photoreceptor activity (1); G protein-coupled amine receptor activity (50); melatonin receptor activity (5); G protein-coupled peptide receptor activity (99); corticotrophin-releasing factor receptor activity (1); melanin-concentrating hormone receptor activity (1); G protein-coupled purinergic nucleotide receptor activity (16); bioactive lipid receptor activity (14); G protein-coupled neurotransmitter receptor activity (9)
Aspect: molecular function
Evidence codes: IDA direct assay; IEA electronic annotation; ISS sequence or structural similarity

Genes annotated directly (5):
- p2ry11.L (purinergic receptor P2Y, G-protein coupled, 11 L homeolog): enables, IDA PMID:17977530; IEA
- smo.L (smoothened, frizzled class receptor L homeolog): enables, ISS
- smo.S (smoothened, frizzled class receptor S homeolog): enables, IDA PMID:27545348; IDA PMID:29804838
- slc39a9.S (solute carrier family 39 member 9 S homeolog): enables, ISS
- slc39a9.L (solute carrier family 39 member 9 L homeolog): enables, ISS

Genes annotated directly: enables, IEA (458):
gpr19.S c5ar1.S prokr1.S mc2r.L sstr4.L opn5.L htr7l.L gper1.S gpr162.S c3ar1.L mchr2.S cxcr1.S sstr5.S lpar3.L cxcr1.L npy4r.L oprl1.S qrfpr.S chrm2.L gprc5b.S adra1b.S htr1a.S calcrl.L oxtr.S mc3r.S
fshr.S mchr1.2.L opnpt.L adgrl4.L galr1.S trhr.L brs3.L gpr4.S gpr4l.L or51ao2.L htr5a.L or56a1.L ptafr.L gpr143.L gpr150.L mc4r.L gpr78.S gabbr1.S ptger2.L adra2b.S gpr142.S gpr6.S s1pr3.S gprc5cl2.S ptger3.L
gpr65.S crhr1.2.S chrm5.S gpr26.L gpr132.L drd4.S gipr.L s1pr2.S npsr1.L hrh1.L gprc5a.L cmklr2.S adora2b.L sstr2.L lpar4.L adra1d.S gpr162.L gpr139.S gpr151b.S npffr2.S gprc5a.S mc5r.L agtr2.L rho.S galr2.S
htr7l.S aplnr.L gpbar1.L s1pr1.S sstr3.L p2ry8.S tmtops.L XB982628.S immp2l.L avpr1b.S gpr45.L rho.2.L s1pr2.L chrm3.L htr2c.S or11l1.18.L gpr171.L p2ry12.L hcrtr2.L hrh4.f7.L grm3.S p2ry11.S ackr3.S nmur1.L grm5.S
crhr2.L adra2b.L p2ry6.S gprc5cl1.L zng1a.S XB5844514.L drd1.S p2ry2.S lhcgr.S adora1.S ackr5.L ackr3.L f2rl2.S sstr2.S or51ao2.S adora2b.S cmklr2.L or6s1.S lpar5.L rgr.S trhr.S cmklr1.L bdkrb2.L ptger4.S mchr2.L
gprc5cl2.L gpr45.S gpr75.S gpr6.L drd2.S galr1.L opn1sw.L oprl1.L vipr1.S trhr3.S gpr37.S sctr.L gpr27.L ednrb2.S cckbr.S uts2rl.S gpr143.S crhr1.S sstr5.L avpr2.L p2ry12.S calcr.S gpr146.L htr2b.L uts2r.L
f2rl1.L qrfpr.L ccr2.L gpr52.S s1pr1.L adgra3.S grm8.L or11l1.L gpr135.L htr1e.S oprd1.S ackr5.S ptgfr.S hrh4.g1.L gpbar1.S nmur2.S gpr12.L uts2r.S gpr68.L lpar1.L htr1d.S sstr4.S bdkrb2.S gpr22.L rxfp1.S
npy2r.L ptgir.L lpar6.L uts2rl.L tacr3.S or30a1f.L gpr63.S prokr1.L gpr157.L ltb4r2.S gpr87.S f2r.S adra1a.L adrb2.L gpr132.S cnr1.S gpr83.2.L gpr68.S npy2r.S gpr83.2.S agtr1.L htr1a.L mtnr1a.S gpr83.L ltb4r.S
gpr20.S gpr84.L opn8.S gpr156.S sstr1.L gpr50.L pth1r.L rxfp1.L kiss1r.L gpr84.S adra2a.L adra1a.S lpar4.S rho.L nmur1.S gpr35.S htr5a.S lpar2.S f2rl3.L gpr4l.2.S xv2r1.L adgrl2.S htr2c.L htr1f.L adra2c.L
XB5721641.L sstr3.S casr.S npbwr1.L gpr153.S gpr50.S f2rl2.L adrb1.L opn6a.L aplnr.S opn7b.S XB5765047.L gpr22l.L opn6a.S gpr22l.S tmtopn2.L gprc6a.L p2ry13.L hrh4.f3.L cxcr4.L npy5r.L lpar3.S tacr1.L celsr1.S celsr2.L
htr1b.S calcr.L ptafr.S lgr4.L oprd1.L s1pr3.L xcr1.L ednrb.S gpr26.S f2r.L gpr21.S gpr88.S adora3.3.L lgr5.S p2ry14.S galr2.L gpr63.L gpr174.S p2ry4.L opn5.S ackr4.L adgra2.L hcrtr2.S lpar2.L mtnr1al.L
mtnr1b.S gpr37.L oprm1.S or1s1.L grm3.L galr3.L opnpl.L XB5962511.L adgrg1.L gper1.L npy5r.S gpr158.L lpar6.S ednra.L ednra.S pth2r.S hrh3.L chrm1.S gpr75.L tacr1.S vn2r1.S lhcgr.L drd2.L gpr61.S gpr34.L
ffar2.L hrh3.S cmklr1.S chrm1.L gpr21.L ptgir.S tbxa2r.S adora2a.S trhr2.L gpr171.S p2ry1.L s1pr5.L ccr3.L ccr7.L glp2r.L gpr174.L cckar.L htr1e.L adgrl2.L chrm4.S gpr12l.L gpr78.L prlhr.L gpr141.L drd1c.L
cxcr5.L adgrl1.L ghsr.S tmtopnb.S adrb2.S adgra3.L npffr2.L htr1b.L gpr151b.L gpr22.S XB5946328.L XB5962511.S ccr7.S gnrhr.L brs3.S opn4b.L gprc5cl1.S mc5r.S htr2a.S sspo.L gpr27.S gpr19.L zng1a.L cxcr4.S f2rl1.S
gpr151.L gpr35.L opn1lw.L tacr3.L gpr4.L gprc5b.L cnr1.L gpr20.L htr6.L cnr2.L cckar.S cysltr1.L tmtopn2.S adgrf1.S gpr101.S drd1c.S mc4r.S tbxa2r.L lpar5.S gpr85.S htr2a.L gpr65.L grm2.S crhr1.2.L gpr173.S
drd1.L sstr1.S ptger4.L chrm4.L ednrb.L grpr.L adgrf1.L gpr12.S ptger2.S gabbr1.L p2ry10.S XB996286.L gpr37l1.S ednrb2.L vipr1.L ptger3.S hrh4.f6.L adgrb2.L htr7.L agtr1.S avpr1a.L gpr101.L pth1r.S s1pr5.S chrm2.S
npy4r.S p2ry8.L hrh1.S gpr17.L ntsr1.S ghsr.L celsr3.S htr1f.S crhr2.S gpr153.L avpr1a.S p2ry6.L cnr2.S rgr.L c5ar1.L gpr85.L adgrl4.S gpr143l.L mc1r.S p2ry1.S opn1sw2.S or51g2.L avpr2.S fshr.L oxtr.L
lpar1.S opn8.L adra1d.L adora2a.L npffr1.S or5f1l2.2.L chrm5.L XB5844514.S tmtopnb.L cckbr.L adra2a.S ubac2.S p2ry2.L oprm1.L hcar1.S adgra2.S gpr146.S galr3.S p2ry14.L p2ry10.L mc3r.L or52l1.L adora1.L gpr176.L adcyap1r1.S
drd5.S XB5876791.S mlnr.L opn7b.L drd5.L gcgr.L gpr52.L nmur2.L

Shown not to apply (2):
- lgr4.S (leucine-rich repeat containing G protein-coupled receptor 4 S homeolog): enables, ISS
- lgr5.L (leucine-rich repeat containing G protein-coupled receptor 5 L homeolog): enables, ISS
